Organism: Mus musculus
Source: Alliance of Genome Resources curated wild-type expression (part 3 of 3)
Aspect: anatomical structure

Genes expressed here, continued:
- Prkdc: (TS28, RNA in situ) PMID:15226823
- Prmt5: (TS28, RNA in situ) PMID:15226823
- Prmt7: (TS28, RNA in situ) PMID:15226823
- Prrc2b: (TS28, RNA in situ) PMID:15226823
- Prrx1 (paired related homeobox 1): (TS28, RNA in situ) PMID:15226823
- Prss56: (TS28, RNA in situ) PMID:21397065
- Psap: (TS25, immunohistochemistry) PMID:15469878; (TS28, immunohistochemistry) PMID:15469878
- Psd3: (TS28, RNA in situ) PMID:15226823
- Psmd11: (TS27, RNA in situ) PMID:15226823; (TS28, RNA in situ) PMID:15226823; 1 more
- Psmd2: (TS28, RNA in situ) PMID:15226823
- Ptch1: (TS28, RNA in situ) PMID:9053312
- Ptk2: (TS28, RNA in situ) PMID:15226823
- Ptn: (TS27, RNA in situ) PMID:30825522
- Ptov1: (TS28, RNA in situ) PMID:15226823
- Ptp4a3: (TS28, RNA in situ) PMID:15226823
- Ptpn11: (TS28, immunohistochemistry) PMID:21576358
- Ptpn12: (TS28, RNA in situ) PMID:15226823
- Ptprr: (TS28, RNA in situ) PMID:15226823
- Ptprs: (TS28, RNA in situ) PMID:15226823
- Ptpru: (TS26, RNA in situ) PMID:9510027
- Ptprz1: (TS27, immunohistochemistry) PMID:17722031; (TS28, immunohistochemistry) PMID:17722031; 1 more
- Pum1: (TS28, RNA in situ) PMID:15226823
- Pvalb: (TS26, immunohistochemistry) PMID:12619134
- Pwp1: (TS28, RNA in situ) PMID:15226823
- Rab11fip3: (TS27, RNA in situ) PMID:17089410; (TS28, RNA in situ) PMID:17089410
- Rab11fip4: (TS27, RNA in situ) PMID:17089410; (TS28, RNA in situ) PMID:17089410
- Rab24 (RAB24, member RAS oncogene family): (TS26, RNA in situ) PMID:15226823; (TS28, RNA in situ) PMID:15226823
- Rab3gap1: (TS26, RNA in situ) PMID:15226823; (TS28, RNA in situ) PMID:15226823; 1 more
- Rabgap1l: (TS28, RNA in situ) PMID:15226823
- Rabgef1: (TS28, RNA in situ) PMID:15226823
- Racgap1 (Rac GTPase-activating protein 1): (TS28, RNA in situ) PMID:15226823
- Rad23b: (TS28, RNA in situ) PMID:15226823
- Rad9a: (TS28, RNA in situ) PMID:31609468; (TS28, knock-in reporter) PMID:31609468; 2 more
- Rai14: (TS28, immunohistochemistry) PMID:11042181
- Ralgds: (TS28, RNA in situ) PMID:15226823
- Ranbp2: (TS28, immunohistochemistry) PMID:31427429
- Rangrf: (TS28, RNA in situ) PMID:15226823
- Rap1gds1: (TS28, RNA in situ) PMID:15226823; (TS27, RNA in situ) PMID:15226823
- Rapgef5: (TS24, RNA in situ) PMID:31163262
- Rasa3: (TS28, RNA in situ) PMID:15226823
- Rasl10b: (TS28, RNA in situ) PMID:15226823
- Rax: (TS27, RNA in situ) PMID:9096350; (TS28, RNA in situ) PMID:25986607; 2 more
- Rb1: (TS26, RNA in situ) PMID:15939381; (TS28, RNA in situ) PMID:15939381; 1 more
- Rbbp4: (TS28, RNA in situ) PMID:15226823; (TS27, RNA in situ) PMID:15226823
- Rbfox3 (RNA binding protein, fox-1 homolog (C. elegans) 3): (TS28, immunohistochemistry) PMID:1483388
- Rbl1: (TS28, immunohistochemistry) PMID:15939381
- Rbl2: (TS28, immunohistochemistry) PMID:15939381
- Rbm39: (TS28, RNA in situ) PMID:15226823
- Rbpj: (TS28, RNA in situ) PMID:15226823
- Rbpms: (TS28, RNA in situ) PMID:15226823; (TS28, immunohistochemistry) PMID:29370175
- Rcor2: (TS28, RNA in situ) PMID:15226823
- Rcvrn: (TS28, immunohistochemistry) PMID:11731243
- Rd3: (TS28, RNA in situ) PMID:15226823
- Rdh12: (TS28, RNA in situ) PMID:15226823
- Reep6: (TS28, RNA in situ) PMID:15226823
- Rere (arginine glutamic acid dipeptide (RE) repeats): (TS28, immunohistochemistry) PMID:33742727
- Rfc1 (replication factor C (activator 1) 1): (TS28, RNA in situ) PMID:15226823
- Rfc3 (replication factor C (activator 1) 3): (TS28, RNA in situ) PMID:15226823
- Rffl: (TS28, RNA in situ) PMID:15226823
- Rfng: (TS28, RNA in situ) PMID:15226823; (TS27, RNA in situ) PMID:15226823
- Rfx1: (TS28, RNA in situ) PMID:15226823
- Rfx7: (TS28, RNA in situ) PMID:15496829
- Rgma: (TS28, RNA in situ) PMID:17942375
- Rgmb: (TS28, RNA in situ) PMID:17942375
- Rgs16: (TS28, RNA in situ) PMID:15226823
- Rgs4: (TS28, knock-in reporter)
- Rgs9: (TS28, RNA in situ) PMID:15226823
- Rgs9bp (regulator of G-protein signalling 9 binding protein): (TS28, RNA in situ) PMID:15226823
- Rhbdd2: (TS28, RNA in situ) PMID:23386608; (TS28, immunohistochemistry) PMID:23386608
- Rhot2: (TS28, RNA in situ) PMID:15226823
- Rhpn1: (TS28, RNA in situ) PMID:15226823
- Riok2: (TS26, RNA in situ) PMID:15226823; (TS28, RNA in situ) PMID:15226823
- Rit2 (Ras-like without CAAX 2): (TS28, immunohistochemistry) PMID:23805044; (TS28, RT-PCR) PMID:23805044
- Rlbp1: (TS28, immunohistochemistry) PMID:15939381; (TS28, immunohistochemistry) PMID:20671280
- Rlim: (TS27, RNA in situ) PMID:29650591; (TS28, RNA in situ) PMID:29650591
- Rmdn3: (TS27, immunohistochemistry) PMID:18084773; (TS26, immunohistochemistry) PMID:18084773; 1 more
- Rnaseh2c: (TS28, RNA in situ) PMID:15226823
- Rnasek: (TS28, RNA in situ) PMID:15226823
- Rnasel: (TS28, RNA in situ) PMID:15226823
- Rnf167: (TS28, RNA in situ) PMID:15226823
- Rnf169: (TS28, RNA in situ) PMID:15226823
- Rnf187: (TS26, RNA in situ) PMID:15226823; (TS28, RNA in situ) PMID:15226823
- Rnf20: (TS27, RNA in situ) PMID:15226823; (TS28, RNA in situ) PMID:15226823; 1 more
- Rnf38 (ring finger protein 38): (TS28, knock-in reporter) PMID:31609468; (TS24, RNA in situ) PMID:31609468; 2 more
- Rnf7: (TS28, RNA in situ) PMID:29361558
- Rnu11: (TS28, RNA in situ) PMID:25492806; (TS27, RNA in situ) PMID:25492806
- Rnu12: (TS28, RNA in situ) PMID:25492806; (TS27, RNA in situ) PMID:25492806
- Rnu4atac: (TS28, RNA in situ) PMID:25492806; (TS27, RNA in situ) PMID:25492806
- Rnu6atac: (TS28, RNA in situ) PMID:25492806
- Robo1: (TS27, RNA in situ) PMID:15226823; (TS28, RNA in situ) PMID:15226823
- Robo3: (TS28, RNA in situ) PMID:15226823; (TS27, RNA in situ) PMID:15226823
- Robo4: (TS28, RNA in situ) PMID:15226823
- Rora: (TS28, immunohistochemistry) PMID:19014374; (TS28, immunohistochemistry) PMID:14966198; 1 more
- Rorb: (TS27, RNA in situ) PMID:28288836; (TS28, RNA in situ) PMID:15226823; 2 more
- Rp1l1: (TS28, RNA in situ) PMID:15226823
- Rpl15: (TS26, RNA in situ) PMID:15226823; (TS27, RNA in situ) PMID:15226823; 1 more
- Rpl7l1: (TS28, knock-in reporter) PMID:31609468; (TS27, RNA in situ) PMID:31609468; 2 more
- Rps6kb1 (ribosomal protein S6 kinase B1): (TS28, RNA in situ) PMID:15226823; (TS27, RNA in situ) PMID:15226823
- Rpsa: (TS28, RNA in situ) PMID:15226823
- Rtbdn: (TS28, RNA in situ) PMID:15226823
- Rtf1: (TS28, RNA in situ) PMID:15226823
- Rtn1 (reticulon 1): (TS27, RNA in situ) PMID:15226823; (TS26, RNA in situ) PMID:15226823; 1 more
- Rufy3 (RUN and FYVE domain containing 3): (TS26, RNA in situ) PMID:15226823; (TS27, RNA in situ) PMID:15226823; 1 more
- Rundc3a: (TS28, RNA in situ) PMID:31609468; (TS27, RNA in situ) PMID:31609468; 1 more
- Rxrb: (TS28, RNA in situ) PMID:15226823
- Rxrg: (TS27, RNA in situ) PMID:28288836
- S1pr3: (TS27, RNA in situ) PMID:31609468; (TS28, RNA in situ) PMID:31609468; 1 more
- Sall2: (TS28, RNA in situ) PMID:15226823
- Sall3: (TS28, RNA in situ) PMID:28288836
- Samd14: (TS26, RNA in situ) PMID:15226823; (TS28, RNA in situ) PMID:15226823; 1 more
- Samd7: (TS28, RNA in situ) PMID:15226823
- Sar1a: (TS28, RNA in situ) PMID:15226823
- Sarnp: (TS28, RNA in situ) PMID:15226823
- Satb1: (TS28, RNA in situ) PMID:15226823
- Saxo6: (TS28, RNA in situ) PMID:15226823
- Scamp1: (TS28, RNA in situ) PMID:15226823
- Scamp5: (TS28, RNA in situ) PMID:15226823
- Scand1: (TS28, RNA in situ) PMID:15226823
- Scarb2: (TS26, RNA in situ) PMID:15226823; (TS27, RNA in situ) PMID:15226823
- Scg2: (TS26, RNA in situ) PMID:15226823; (TS27, RNA in situ) PMID:15226823
- Scp2: (TS28, RNA in situ) PMID:15226823
- Scyl3: (TS28, RNA in situ) PMID:15226823
- Sdk2: (TS27, RNA in situ) PMID:19449303
- Secisbp2: (TS28, RNA in situ) PMID:15226823
- Sem1: (TS28, RNA in situ) PMID:15226823
- Sema3d: (TS28, RNA in situ) PMID:22407321
- Sema3f: (TS28, RNA in situ) PMID:15226823
- Sema4g: (TS28, RNA in situ) PMID:15226823; (TS26, RNA in situ) PMID:15226823; 1 more
- Sema5a: (TS28, knock-in reporter)
- Sema6a: (TS28, RNA in situ) PMID:9204478
- Sema6c (sema domain, transmembrane domain (TM), and cytoplasmic domain, (semaphorin) 6C): (TS28, knock-in reporter)
- Sephs1: (TS28, RNA in situ) PMID:15226823
- Septin4: (TS28, RNA in situ) PMID:15226823
- Septin5: (TS28, RNA in situ) PMID:15226823; (TS26, RNA in situ) PMID:15226823; 1 more
- Serinc5: (TS26, RNA in situ) PMID:15226823; (TS27, RNA in situ) PMID:15226823; 1 more
- Serpini1: (TS28, RNA in situ) PMID:15226823; (TS27, RNA in situ) PMID:15226823
- Set: (TS28, RNA in situ) PMID:15226823
- Setd6: (TS28, RNA in situ) PMID:15226823
- Sez6: (TS28, immunohistochemistry) PMID:19662096; (TS28, RNA in situ) PMID:15226823
- Sgo1: (TS28, immunohistochemistry) PMID:28465207
- Shh: (TS28, RNA in situ) PMID:9053312; (TS25, RNA in situ) PMID:9053312; 1 more
- Shisal1: (TS28, RNA in situ) PMID:15226823; (TS26, RNA in situ) PMID:15226823; 1 more
- Shtn1: (TS28, immunohistochemistry) PMID:38935030
- Sirpa: (TS28, RNA in situ) PMID:31609468; (TS27, RNA in situ) PMID:31609468; 1 more
- Six3: (TS26, RNA in situ) PMID:8575305; (TS24, RNA in situ) PMID:21936910; 2 more
- Six3os1: (TS26, RNA in situ) PMID:15226823; (TS27, RNA in situ) PMID:15226823; 3 more
- Six6: (TS28, RNA in situ) PMID:24148613; (TS28, RNA in situ) PMID:10381579; 2 more
- Skic8: (TS28, RNA in situ) PMID:15226823
- Skp2: (TS28, RNA in situ) PMID:15226823
- Slc16a1: (TS28, RNA in situ) PMID:15226823; (TS28, immunohistochemistry) PMID:15037112
- Slc17a7: (TS28, RNA in situ) PMID:15226823
- Slc17a8: (TS28, immunohistochemistry) PMID:22222602; (TS28, immunohistochemistry) PMID:31609468
- Slc1a3: (TS28, RNA in situ) PMID:15085178
- Slc1a7 (solute carrier family 1 (glutamate transporter), member 7): (TS28, RNA in situ) PMID:15226823
- Slc22a12: (TS28, knock-in reporter)
- Slc24a1: (TS28, RNA in situ) PMID:15226823
- Slc25a19: (TS28, RNA in situ) PMID:15226823
- Slc25a37 (solute carrier family 25, member 37): (TS28, RNA in situ) PMID:15226823
- Slc25a44: (TS26, RNA in situ) PMID:15226823; (TS27, RNA in situ) PMID:15226823
- Slc31a2: (TS28, RNA in situ) PMID:15226823
- Slc32a1: (TS27, RNA in situ) PMID:15226823
- Slc35b2: (TS28, RNA in situ) PMID:15226823
- Slc35f5: (TS28, RNA in situ) PMID:15226823
- Slc3a2: (TS28, immunohistochemistry) PMID:31396687
- Slc40a1 (solute carrier family 40 (iron-regulated transporter), member 1): (TS28, knock-in reporter)
- Slc6a1 (solute carrier family 6 (neurotransmitter transporter, GABA), member 1): (TS26, RNA in situ) PMID:15226823; (TS27, RNA in situ) PMID:15226823
- Slc6a11 (solute carrier family 6 (neurotransmitter transporter, GABA), member 11): (TS28, knock-in reporter); (TS28, RNA in situ) PMID:15226823; 2 more
- Slc6a6: (TS28, RNA in situ) PMID:15226823
- Slc6a9: (TS28, immunohistochemistry) PMID:17729288; (TS28, immunohistochemistry) PMID:14998930; 2 more
- Slc7a11: (TS28, immunohistochemistry) PMID:31396687
- Slc7a14: (TS28, immunohistochemistry) PMID:24670872
- Slc7a8: (TS28, knock-in reporter)
- Slc9a6: (TS28, knock-in reporter)
- Slco4a1: (TS28, RNA in situ) PMID:15226823
- Slit1: (TS25, RNA in situ) PMID:10433822; (TS27, RNA in situ) PMID:15226823; 1 more
- Slit2: (TS28, RNA in situ) PMID:15226823
- Slit3: (TS28, RNA in situ) PMID:15226823
- Slitrk1 (SLIT and NTRK-like family, member 1): (TS26, RNA in situ) PMID:19924824
- Slitrk3: (TS26, RNA in situ) PMID:19924824
- Slitrk5: (TS26, RNA in situ) PMID:19924824
- Slu7: (TS28, RNA in situ) PMID:17804646
- Smad1 (SMAD family member 1): (TS28, RNA in situ) PMID:15226823
- Smarcad1: (TS26, RNA in situ) PMID:1489724; (TS26, knock-in reporter) PMID:1489724
- Smarcd1: (TS28, RNA in situ) PMID:15226823; (TS27, RNA in situ) PMID:15226823
- Smarcd3: (TS28, immunohistochemistry) PMID:18816825
- Smc6: (TS28, RNA in situ) PMID:15226823
- Smim40: (TS28, RNA in situ) PMID:15226823
- Smim48: (TS27, RNA in situ) PMID:15226823; (TS28, RNA in situ) PMID:15226823; 1 more
- Smn1: (TS27, RNA in situ) PMID:15226823; (TS28, RNA in situ) PMID:15226823
- Smu1: (TS28, RNA in situ) PMID:15226823
- Smug1: (TS28, RNA in situ) PMID:15226823
- Snap25: (TS26, RNA in situ) PMID:15226823; (TS27, RNA in situ) PMID:15226823
- Sncb: (TS28, RNA in situ) PMID:15226823; (TS27, RNA in situ) PMID:15226823
- Snhg1: (TS28, RNA in situ) PMID:15226823
- Snhg11 (small nucleolar RNA host gene 11): (TS28, RNA in situ) PMID:15226823
- Snhg8: (TS28, RNA in situ) PMID:15226823
- Snrk: (TS28, RNA in situ) PMID:15226823; (TS27, RNA in situ) PMID:15226823
- Sorcs2: (TS28, RNA in situ) PMID:15226823
- Sox11: (TS28, RNA in situ) PMID:15226823; (TS26, RNA in situ) PMID:15226823
- Sox2: (TS26, immunohistochemistry) PMID:36131367; (TS26, immunohistochemistry) PMID:22411557; 3 more
- Sox4: (TS28, RNA in situ) PMID:15226823; (TS26, RNA in situ) PMID:15226823; 1 more
- Sox9 (SRY (sex determining region Y)-box 9): (TS28, immunohistochemistry) PMID:22407321
- Sp1: (TS26, immunohistochemistry) PMID:14576192
- Sp4: (TS26, immunohistochemistry) PMID:14576192
- Spag5: (TS28, RNA in situ) PMID:23351521; (TS26, RNA in situ) PMID:23351521; 1 more
- Sparc: (TS28, RNA in situ) PMID:15226823
- Spata7: (TS28, RNA in situ) PMID:19268277; (TS28, RNA in situ) PMID:15226823; 1 more
- Spg7: (TS28, RNA in situ) PMID:15226823
- Sphkap: (TS28, RNA in situ) PMID:15226823
- Spns1: (TS28, RNA in situ) PMID:15226823
- Spry1: (TS28, RNA in situ) PMID:15226823
- Src: (TS28, RNA in situ) PMID:15226823
- Srebf2: (TS28, RNA in situ) PMID:15226823; (TS26, RNA in situ) PMID:15226823
- Srgap3: (TS27, RNA in situ) PMID:15226823; (TS28, RNA in situ) PMID:15226823
- Srpk2: (TS28, RNA in situ) PMID:15226823
- Ssbp4: (TS28, RNA in situ) PMID:15226823
- Stab1 (stabilin 1): (TS28, RNA in situ) PMID:15226823
- Stard10: (TS28, RNA in situ) PMID:15226823
- Stard7: (TS28, RNA in situ) PMID:15226823; (TS27, RNA in situ) PMID:15226823
- Stat3: (TS28, RNA in situ) PMID:15226823; (TS26, RNA in situ) PMID:15226823; 1 more
- Stk16: (TS28, RNA in situ) PMID:15226823
- Stk25: (TS28, RNA in situ) PMID:15226823; (TS27, RNA in situ) PMID:15226823
- Stk35: (TS28, RNA in situ) PMID:15226823; (TS28, RNA in situ) PMID:29970477
- Stmn1: (TS27, RNA in situ) PMID:15226823; (TS28, RNA in situ) PMID:15226823; 1 more
- Stmp1: (TS28, RNA in situ) PMID:36368158; (TS27, RNA in situ) PMID:36368158
- Stra6: (TS25, immunohistochemistry) PMID:9203140
- Stx1a: (TS28, immunohistochemistry) PMID:31609468; (TS28, immunohistochemistry) PMID:10891582; 9 more
- Stx1b: (TS28, immunohistochemistry) PMID:31609468; (TS27, immunohistochemistry) PMID:31609468; 1 more
- Stxbp1: (TS28, RNA in situ) PMID:15226823
- Suz12: (TS28, RNA in situ) PMID:15226823
- Sv2b: (TS28, RNA in situ) PMID:15226823
- Syt1: (TS27, RNA in situ) PMID:15226823; (TS28, RNA in situ) PMID:15226823; 1 more
- Tac1: (TS28, RNA in situ) PMID:15226823
- Tacc2: (TS28, RNA in situ) PMID:15226823
- Taf6: (TS28, RNA in situ) PMID:31609468; (TS28, knock-in reporter) PMID:31609468; 2 more
- Taok2: (TS28, RNA in situ) PMID:15226823; (TS26, RNA in situ) PMID:15226823; 1 more
- Tapbp: (TS28, RNA in situ) PMID:15226823
- Tapt1: (TS28, RNA in situ) PMID:15226823
- Tax1bp1: (TS28, RNA in situ) PMID:15226823
- Tbc1d1: (TS28, RNA in situ) PMID:15226823
- Tbccd1: (TS27, RNA in situ) PMID:31609468; (TS24, RNA in situ) PMID:31609468; 1 more
- Tbp: (TS28, RNA in situ) PMID:15226823
- Tbx2: (TS28, RNA in situ) PMID:11726608; (TS28, RNA in situ) PMID:15226823
- Tbx3: (TS28, knock-in reporter) PMID:37126314; (TS28, RNA in situ) PMID:11726608; 1 more
- Tceal3: (TS28, RNA in situ) PMID:15226823; (TS26, RNA in situ) PMID:15226823; 1 more
- Tcf12: (TS28, RNA in situ) PMID:15226823; (TS27, RNA in situ) PMID:15226823
- Tcf15: (TS28, RNA in situ) PMID:15226823
- Tcf3: (TS28, RNA in situ) PMID:15226823
- Tcf7: (TS28, RNA in situ) PMID:15226823
- Tektip1: (TS28, RNA in situ) PMID:15226823
- Tfap2b: (TS28, RNA in situ) PMID:17444492; (TS27, immunohistochemistry) PMID:22411557
- Tfap2c: (TS28, immunohistochemistry) PMID:22411557; (TS27, immunohistochemistry) PMID:22411557; 1 more
- Tfdp1: (TS28, RNA in situ) PMID:15226823; (TS26, RNA in situ) PMID:15226823
- Tgfbr1: (TS28, knock-in reporter)
- Th (tyrosine hydroxylase): (TS28, immunohistochemistry) PMID:31609468; (TS28, immunohistochemistry) PMID:24333658; 1 more
- Thbs4: (TS28, immunohistochemistry) PMID:17320079
- Thrap3: (TS28, RNA in situ) PMID:15226823
- Thy1: (TS26, RNA in situ) PMID:15226823; (TS27, RNA in situ) PMID:15226823
- Tia1: (TS28, RNA in situ) PMID:15226823
- Timp3: (TS28, RNA in situ) PMID:15226823
- Tlcd2: (TS28, RNA in situ) PMID:15226823
- Tlcd3b (TLC domain containing 3B): (TS26, RNA in situ) PMID:15226823; (TS27, RNA in situ) PMID:15226823; 1 more
- Tlcd5: (TS28, RNA in situ) PMID:15226823
- Tm9sf2: (TS28, immunohistochemistry) PMID:38719197
- Tm9sf3: (TS28, immunohistochemistry) PMID:38719197
- Tm9sf4: (TS28, immunohistochemistry) PMID:38719197
- Tma7: (TS28, RNA in situ) PMID:15226823
- Tmem106c: (TS28, RNA in situ) PMID:15226823
- Tmem222: (TS28, RNA in situ) PMID:15226823
- Tmem243: (TS28, RNA in situ) PMID:15226823
- Tmem35a (transmembrane protein 35A): (TS28, RNA in situ) PMID:15226823
- Tmem59 (transmembrane protein 59): (TS28, RNA in situ) PMID:15226823
- Tmem59l (transmembrane protein 59-like): (TS28, RNA in situ) PMID:15226823
- Tmem64 (transmembrane protein 64): (TS28, RNA in situ) PMID:15226823
- Tmem86a: (TS28, RNA in situ) PMID:15226823
- Tmem94: (TS28, RNA in situ) PMID:15226823; (TS27, RNA in situ) PMID:15226823
- Tmod1: (TS28, knock-in reporter) PMID:25721257
- Tmpo: (TS28, RNA in situ) PMID:15226823
- Tmub2: (TS28, RNA in situ) PMID:15226823
- Tnc: (TS28, immunohistochemistry) PMID:17722031
- Tnfaip3: (TS28, RNA in situ) PMID:15226823
- Tnks2: (TS28, RNA in situ) PMID:15226823
- Tnmd: (TS28, RNA in situ) PMID:12714610
- Tonsl: (TS28, RNA in situ) PMID:15226823
- Tor1aip2: (TS28, RNA in situ) PMID:15226823
- Tox2: (TS28, RNA in situ) PMID:15226823; (TS28, RNA in situ) PMID:15496829
- Tpd52 (tumor protein D52): (TS28, RNA in situ) PMID:15226823
- Tpm2: (TS28, RNA in situ) PMID:15226823
- Tpp1: (TS28, knock-in reporter)
- Tra2a: (TS28, RNA in situ) PMID:15226823
- Tra2b: (TS28, immunohistochemistry) PMID:23932931
- Traf3ip3: (TS28, RNA in situ) PMID:15226823
- Trafd1: (TS28, RNA in situ) PMID:15226823
- Traip: (TS28, RNA in situ) PMID:15226823
- Trak2: (TS28, RNA in situ) PMID:15226823; (TS26, RNA in situ) PMID:15226823
- Trappc1: (TS28, RNA in situ) PMID:15226823
- Trim2: (TS28, knock-in reporter) PMID:18687884; (TS28, RNA in situ) PMID:18687884
- Trim24: (TS28, RNA in situ) PMID:15226823
- Trim35: (TS28, RNA in situ) PMID:15226823
- Trip4: (TS28, RNA in situ) PMID:15226823
- Trnp1: (TS28, RNA in situ) PMID:15226823
- Trp53i11: (TS28, RNA in situ) PMID:15226823; (TS26, RNA in situ) PMID:15226823
- Trp53rkb: (TS28, RNA in situ) PMID:15226823
- Trpm1: (TS28, RT-PCR) PMID:19933188
- Trpm3 (transient receptor potential cation channel, subfamily M, member 3): (TS28, RNA in situ) PMID:15226823; (TS28, RT-PCR) PMID:19933188
- Tsc1: (TS28, RNA in situ) PMID:15226823
- Tsc22d1: (TS27, RNA in situ) PMID:19449303
- Tsen54: (TS28, RNA in situ) PMID:15226823
- Tsix: (TS28, RNA in situ) PMID:15226823
- Tspan1 (tetraspanin 1): (TS28, RNA in situ) PMID:15226823
- Ttc7b: (TS28, RNA in situ) PMID:15226823
- Ttc9b: (TS28, RNA in situ) PMID:15226823
- Ttyh1 (tweety family member 1): (TS28, RNA in situ) PMID:15226823
- Ttyh2: (TS28, RNA in situ) PMID:15226823
- Tuba1b: (TS28, RNA in situ) PMID:15226823
- Tuba4a (tubulin, alpha 4A): (TS27, RNA in situ) PMID:15226823; (TS28, RNA in situ) PMID:15226823
- Tubb3 (tubulin, beta 3 class III): (TS27, immunohistochemistry) PMID:18265020; (TS24, immunohistochemistry) PMID:24839873; 1 more
- Tubb5: (TS28, RNA in situ) PMID:15226823
- Tug1: (TS28, RNA in situ) PMID:15797018
- Twsg1: (TS28, RNA in situ) PMID:15226823
- Ubald1: (TS28, RNA in situ) PMID:15226823; (TS27, RNA in situ) PMID:15226823; 1 more
- Ubash3b: (TS28, RNA in situ) PMID:15226823; (TS26, RNA in situ) PMID:15226823; 1 more
- Ube2k: (TS28, RNA in situ) PMID:15226823
- Ubn2: (TS26, RNA in situ) PMID:15226823; (TS28, RNA in situ) PMID:15226823
- Uchl1: (TS28, knock-in reporter)
- Uckl1 (uridine-cytidine kinase 1-like 1): (TS28, RNA in situ) PMID:15226823
- Ulk1: (TS27, RNA in situ) PMID:15226823; (TS28, RNA in situ) PMID:15226823; 1 more
- Unc5b: (TS28, RNA in situ) PMID:12351186
- Unc5c: (TS28, RNA in situ) PMID:15226823
- Unk: (TS28, RNA in situ) PMID:15226823
- Usf2: (TS28, RNA in situ) PMID:15226823
- Usp1: (TS28, RNA in situ) PMID:15226823
- Usp12: (TS28, RNA in situ) PMID:15226823
- Usp22: (TS26, RNA in situ) PMID:15226823; (TS28, RNA in situ) PMID:15226823
- Usp33: (TS28, RNA in situ) PMID:15226823
- Usp9x: (TS26, immunohistochemistry) PMID:10704870
- Utp20: (TS28, RNA in situ) PMID:15226823
- Uxt: (TS28, RNA in situ) PMID:15226823
- Vash1: (TS26, RNA in situ) PMID:15226823; (TS28, RNA in situ) PMID:15226823
- Vax2: (TS27, RNA in situ) PMID:10421837; (TS28, RNA in situ) PMID:10421837; 1 more
- Vipas39: (TS27, RNA in situ) PMID:15226823; (TS28, RNA in situ) PMID:15226823; 1 more
- Vopp1: (TS27, RNA in situ) PMID:15226823; (TS26, RNA in situ) PMID:15226823
- Vps37b: (TS28, RNA in situ) PMID:15226823
- Vsx1 (visual system homeobox 1): (TS28, RNA in situ) PMID:11731243; (TS28, immunohistochemistry) PMID:11731243
- Vsx2: (TS28, immunohistochemistry) PMID:31609468; (TS28, immunohistochemistry) PMID:15939381; 16 more
- Vtn: (TS28, RNA in situ) PMID:15226823
- Wdr6: (TS26, RNA in situ) PMID:15226823; (TS27, RNA in situ) PMID:15226823; 1 more
- Wdr83os (WD repeat domain 83 opposite strand): (TS28, RNA in situ) PMID:15226823
- Wipi1: (TS28, RNA in situ) PMID:15226823
- Wnt10a: (TS28, RNA in situ) PMID:15226823
- Wnt11: (TS28, RNA in situ) PMID:15226823; (TS26, RNA in situ) PMID:15226823
- Wnt3a: (TS28, RNA in situ) PMID:15226823
- Wnt7a (WNT family member 7A): (TS28, RNA in situ) PMID:15226823
- Xab2 (XPA binding protein 2): (TS28, RNA in situ) PMID:15226823
- Xist: (TS27, RNA in situ) PMID:15226823; (TS26, RNA in situ) PMID:15226823; 1 more
- Ybx1: (TS28, RNA in situ) PMID:15226823
- Yipf4: (TS28, RNA in situ) PMID:15226823
- Ywhab: (TS28, RNA in situ) PMID:15226823; (TS26, RNA in situ) PMID:15226823; 1 more
- Zbed4: (TS28, immunohistochemistry) PMID:21850176
- Zc3h4: (TS28, RNA in situ) PMID:15226823
- Zfand5: (TS28, RNA in situ) PMID:15226823
- Zfhx3 (zinc finger homeobox 3): (TS28, RNA in situ) PMID:17444492
- Zfhx4: (TS26, RNA in situ) PMID:15226823; (TS27, RNA in situ) PMID:15226823
- Zfp184: (TS28, RNA in situ) PMID:15226823
- Zfp207: (TS28, RNA in situ) PMID:15226823
- Zfp219: (TS28, RNA in situ) PMID:15226823
- Zfp24: (TS28, RNA in situ) PMID:15226823
- Zfp266: (TS28, RNA in situ) PMID:15226823
- Zfp385a: (TS28, RNA in situ) PMID:15226823; (TS27, RNA in situ) PMID:15226823
- Zfp385b: (TS28, RNA in situ) PMID:15226823
- Zfp386 (zinc finger protein 386 (Kruppel-like)): (TS28, RNA in situ) PMID:15226823
- Zfp41: (TS28, RNA in situ) PMID:15226823
- Zfp57: (TS28, RNA in situ) PMID:15226823
- Zfp593: (TS28, RNA in situ) PMID:15226823
- Zfp593os: (TS27, RNA in situ) PMID:15226823; (TS28, RNA in situ) PMID:15226823; 1 more
- Zfp622: (TS28, RNA in situ) PMID:15226823
- Zfp623 (zinc finger protein 623): (TS28, RNA in situ) PMID:15226823
- Zfp629: (TS27, RNA in situ) PMID:15226823; (TS28, RNA in situ) PMID:15226823; 1 more
- Zfp639: (TS28, RNA in situ) PMID:15226823
- Zfp688: (TS28, RNA in situ) PMID:15226823
- Zfp704: (TS28, RNA in situ) PMID:15226823
- Zfp768: (TS28, RNA in situ) PMID:15226823
- Zfp821: (TS28, RNA in situ) PMID:15226823; (TS27, RNA in situ) PMID:15226823; 1 more
- Zfp87: (TS28, RNA in situ) PMID:15226823; (TS27, RNA in situ) PMID:15226823
- Zfpl1: (TS27, RNA in situ) PMID:31609468; (TS24, RNA in situ) PMID:31609468; 1 more
- Zfyve26: (TS28, RNA in situ) PMID:15226823
- Zhx2 (zinc fingers and homeoboxes 2): (TS28, immunohistochemistry) PMID:30146259; (TS27, immunohistochemistry) PMID:30146259
- Zkscan3: (TS28, RNA in situ) PMID:15226823
- Zmat4: (TS28, RNA in situ) PMID:15226823
- Zmym4: (TS28, RNA in situ) PMID:15226823
- Znrf1: (TS28, RNA in situ) PMID:15226823
- Zranb1: (TS28, RNA in situ) PMID:15226823
- Zswim8: (TS28, RNA in situ) PMID:15226823

Structure: retina inner nuclear layer
Identifier: EMAPA:19155
Synonyms: neural retina inner nuclear layer
Parent terms: part of retina nuclear layer
